Disease: fragile X syndrome
Species: Caenorhabditis elegans
Database: Alliance of Genome Resources disease annotations
Description: A syndrome that is characterized by moderate to severe mental retardation, macroorchidism, and distinct facial features, including long face, large ears, and prominent jaw, and has material basis in X-linked inheritance and a loss of FMR1 function.
Identifier: DOID:14261
Synonyms: Fra(X) Syndrome; fragile X-F mental retardation syndrome; Fragile X Mental Retardation Syndrome; Fragile X Syndromes; FRAXA Syndrome; FRAXA Syndromes
Parent terms: is a X-linked dominant disease; is a syndrome; is a Sex Chromosome Disorders; is a X-Linked Intellectual Developmental Disorders
Evidence codes: IEA electronic annotation

Associated genes (1):
- K03B8.6 (uncharacterized protein): marker via orthology, IEA based on MMP9 (Hsa)
